Organism: Mus musculus
Source: TFLink, small-scale evidence

Targets (32):
- Nfya (nuclear transcription factor-Y alpha): chromatin immunoprecipitation assay, inferred by curator [GTRD, TRRUST]; PMID 27924024, 29087512, 12972616
- Cdc25a (cell division cycle 25A): chromatin immunoprecipitation assay, inferred by curator [GTRD, TRRUST]; PMID 27924024, 29087512, 10969803
- Pparg (peroxisome proliferator activated receptor gamma): inferred by curator [TRRUST]; PMID 21836474, 29087512
- Spp1 (secreted phosphoprotein 1): chromatin immunoprecipitation assay, inferred by curator [GTRD, TRRUST]; PMID 29087512, 18410224, 27924024
- Star (steroidogenic acute regulatory protein): inferred by curator [TRRUST]; PMID 29087512, 16109738
- Il12b (interleukin 12b): chromatin immunoprecipitation assay, inferred by curator [GTRD, TRRUST]; PMID 27924024, 29087512, 20360311
- Jun (Jun proto-oncogene, AP-1 transcription factor subunit): chromatin immunoprecipitation assay, inferred by curator [GTRD, TRRUST]; PMID 27924024, 29087512, 16611996
- Comp (cartilage oligomeric matrix protein): chromatin immunoprecipitation assay, inferred by curator [GTRD, TRRUST]; PMID 15337766, 29087512, 27924024
- Bglap (bone gamma carboxyglutamate protein): inferred by curator [TRRUST]; PMID 29087512, 18410224
- Nfkbia (nuclear factor of kappa light polypeptide gene enhancer in B cells inhibitor, alpha): chromatin immunoprecipitation assay, inferred by curator [GTRD, TRRUST]; PMID 15811852, 29087512, 27924024
- Ppp2ca (protein phosphatase 2 (formerly 2A), catalytic subunit, alpha isoform): chromatin immunoprecipitation assay, inferred by curator [GTRD, TRRUST]; PMID 29087512, 27924024, 21420382
- Cdkn1a (cyclin dependent kinase inhibitor 1A): chromatin immunoprecipitation assay, inferred by curator [GTRD, TRRUST]; PMID 19056828, 25483064, 17172847, 27924024, 29087512
- Rbl2 (RB transcriptional corepressor like 2): chromatin immunoprecipitation assay, inferred by curator [GTRD, TRRUST]; PMID 27924024, 29087512, 10969803
- Akap12 (A kinase anchor protein 12): inferred by curator [TRRUST]; PMID 29087512, 20568114
- Nos2 (nitric oxide synthase 2, inducible): inferred by curator [TRRUST]; PMID 23824843, 29087512
- Epcam (epithelial cell adhesion molecule): inferred by curator [TRRUST]; PMID 20940408, 29087512
- Il6 (interleukin 6): chromatin immunoprecipitation assay, inferred by curator [GTRD, TRRUST]; PMID 29087512, 15536134, 27924024
- Ccl5 (C-C motif chemokine ligand 5): chromatin immunoprecipitation assay, inferred by curator [GTRD, TRRUST]; PMID 29087512, 15536134, 27924024
- Cd1d2 (CD1d2 antigen): inferred by curator [TRRUST]; PMID 22419072, 29087512
- Sp1 (trans-acting transcription factor 1): chromatin immunoprecipitation assay, inferred by curator [GTRD, TRRUST]; PMID 27924024, 29087512, 12972616
- Dand5 (DAN domain family member 5, BMP antagonist): inferred by curator [TRRUST]; PMID 29087512, 12972616
- Sgpp1 (sphingosine-1-phosphate phosphatase 1): chromatin immunoprecipitation assay, inferred by curator [GTRD, TRRUST]; PMID 29087512, 18410224, 27924024
- Ar (androgen receptor): inferred by curator [TRRUST]; PMID 15919722, 29087512
- Fshr (follicle stimulating hormone receptor): inferred by curator [TRRUST]; PMID 29087512, 23086931
- Nanos2 (nanos C2HC-type zinc finger 2): inferred by curator [TRRUST]; PMID 23824843, 29087512
- Cdkn1b (cyclin dependent kinase inhibitor 1B): chromatin immunoprecipitation assay, inferred by curator [GTRD, TRRUST]; PMID 19332113, 29087512, 27924024
- Cops2 (COP9 signalosome subunit 2): chromatin immunoprecipitation assay, inferred by curator [GTRD, TRRUST]; PMID 29087512, 16772529, 27924024
- Fas (Fas cell surface death receptor): chromatin immunoprecipitation assay, inferred by curator [GTRD, TRRUST]; PMID 22517765, 29087512, 27924024
- Rhox5 (reproductive homeobox 5): inferred by curator [TRRUST]; PMID 15919722, 29087512
- Reck (reversion-inducing-cysteine-rich protein with kazal motifs): chromatin immunoprecipitation assay, inferred by curator [GTRD, TRRUST]; PMID 15093608, 29087512, 27924024
- Cebpb (CCAAT/enhancer binding protein beta): chromatin immunoprecipitation assay, inferred by curator [GTRD, TRRUST]; PMID 21521687, 29087512, 27924024
- Csn2 (casein beta): inferred by curator [TRRUST]; PMID 29087512, 16772529

Transcription factor: Hdac1 (histone deacetylase 1)
